Organism: Homo sapiens
Source: Harmonizome dataset HMDB Metabolites of Enzymes
Set type: metabolite
Association: protein-metabolite associations by manual literature curation
Measurement: association by literature curation

Genes (34):
MGLL APOB APOA1 PNLIPRP2 CPT1B APOE LIPC PNPLA4 APOC3 LIPG LIPF DGAT1 LIPA PNLIP MOGAT2 PLB1 PNLIPRP1 DGAT2 P4HB LIPE SLC27A1 CD36 LPL MTTP CEL
CPT2 APOA5 APOA4 CETP MOGAT3 CPT1A PNPLA3 MOGAT1 CES1

Gene set: TG(22:0/22:2(13Z,16Z)/20:4(8Z,11Z,14Z,17Z))
Link: http://www.hmdb.ca/metabolites/HMDB46776
